Organism: Rattus norvegicus
Source: Gene Ontology annotations
Aspect: biological process
Evidence codes: IEA electronic annotation; ISO sequence orthology

Genes annotated directly (2):
- Foxj1 (forkhead box J1): involved in, ISO
- Rc3h1 (ring finger and CCCH-type domains 1): involved in, IEA; ISO

GO term: negative regulation of germinal center formation
Any process that stops, prevents, or reduces the frequency, rate, or extent of germinal center formation.
Identifier: GO:0002635
Synonyms: down regulation of germinal center formation; down-regulation of germinal center formation; downregulation of germinal center formation
Parent terms: is a regulation of germinal center formation; is a negative regulation of adaptive immune response based on somatic recombination of immune receptors built from immunoglobulin superfamily domains; is a negative regulation of developmental process
Regulates: negatively regulates germinal center formation
